Gene set: homologous chromosome segregation (GO:0045143)
Species: Saccharomyces cerevisiae
Database: YeastEnrichr library GO Biological Process 2018
Set type: genes annotated to a Gene Ontology biological process

Genes (23):
CDC55 CSM1 CSM4 CST9 DSN1 HFM1 HOP1 HOP2 HRR25 IPL1 LRS4 MAM1 MIF2 MPS3 MSH4 MSH5 NDJ1 PDS5 TUB1 TUB2 TUB3 ZIP1 ZIP2
